Gene set: portal vein
Species: Homo sapiens
Database: Harmonizome dataset TISSUES Text-mining Tissue Protein Expression Evidence Scores
Description: A vein that conducts blood from the digestive organs, spleen, pancreas, and gallbladder to the liver. (BRENDA Tissue and Enzyme Source Ontology, BTO_0001792)
Set type: tissue
Association: protein-tissue associations from automated text-mining of biomedical literature
Measurement: association by text-mining

Genes (307):
INS, GCG, AFP, PTPRE, ALB, GOT1, GOT2, F2, SST, BLVRB, ALPG, ALPL, ALPP, F5, EDN1, NOS3, TAC1, TNF, TACR3, TACR2, SERPINC1, PROS1, PCNA, GAST, SLC50A1,
GGT1, TACR1, CTNNBIP1, F12, IL6, GIP, MLX, SOD2, KNG1, F3, KRT19, PYGB, PYGL, PYGM, GLB1, F8, CCK, HMOX1, CFL2, PPY, CD34, CYP3A4, GCK, PIGA, CSN1S1,
VIP, IL1B, EDNRA, ICAM1, EXOC2, MMP9, TGFB1, GGT2P, INSR, CAT, DPP4, DNAH8, MET, NTS, F9, CALCA, CYP2E1, CLCA1, IRS1, GLUL, SMUG1, BCHE, DNTT, AKT1, UBE4A,
MYLK, PLAT, SHC3, FFAR3, CALM3, CALM2, CALM1, GRP, BATF2, KRT7, JAK2, AVP, PNRC1, THBD, TERF2, IGF1, EHMT1, PROM1, COMMD7, PTGIR, MPO, LAPTM4B, PGRMC1, YY1AP1, TRMT9B,
TRPC7, NOS2, HBA2, CASP3, EEF1A1P6, PKM, CLCA4, CDH1, ZDHHC2, RDH11, SLC5A4, PGF, XDH, VEGFA, SLC2A2, PXDNL, TP53, SUCLG2, PAH, CYP7A1, CLCA2, HBA1, KIF12, SLC25A15, PPP1R12A,
GAL, TP63, CAMKV, KCNMA1, PKLR, SORD, MGAM, KCNA5, SLCO2B1, PCDHA10, IRS2, TLR4, PREX2, PYY, NPY, AMY2A, REN, FANCL, LEP, HIF1A, FAR2, PER2, EEF1A1, IFNA1, MMP2,
TRPC6, PER1, ACTG1, CGA, NOS1, KLF17, CD4, SCN7A, GUCY2C, FST, DDI2, NPR1, KRT20, ACTB, EDNRB, PTP4A1, PTH, OAT, GSTA1, ADRA2A, CTH, HPN, JAG1, TTR, F7,
ACE, NCR3, BAX, EDIL3, GHRL, FGD1, FN1, GSTA3, NPPA, WT1, GSTA4, GSTA2, MIA3, NR1H4, RYR3, CD44, IL2, FOS, TLN1, SEPTIN2, HPSE, KRT8, PI4K2A, PPP1R3B, ITPR2,
S100A4, HSD11B1, VWF, CHGA, B4GALT5, DEPDC1, GLS, ADH7, CRP, KCNAB3, GCKR, CAV1, CLEC3A, EPCAM, NCBP1, PLG, HGFAC, NELFE, PTAFR, TSPO, GOLM1, PNP, GJB1, AASDHPPT, CLEC2B,
PPM1G, MPST, HRAS, CLEC10A, BDKRB1, RPL10, RYR1, MLN, SLCO1B1, TYMP, TLR2, PPM1D, SELE, HNF1B, NBPF1, CDK14, GLS2, KDR, SLCO1B3, GSTO2, MAGEA9B, MAGEA9, CCNG1, CA2, UBE2D1,
PPIG, CPS1, TUSC3, ANO1, ABCB1, XRCC4, ABO, DYNLL1, LBP, CLDN12, TAOK1, ARMC9, SLC6A13, GJB6, EVL, CYP2C9, TH, ANXA10, H2BC18, H2BC26, H2BC9, H2BC5, MTHFR, CCL4, PCCA,
GRK2, NETO2, C5AR1, H2BC1, IL1RN, IGLV2-14, STAT3, THY1, TNFRSF6B, EPGN, LMO7, H2BC7, H2BC4, CD82, ITGA2, CYP19A1, PPARG, MPP3, LAP3, KIR2DL4, SLC22A20P, KCNA2, CCL15, RECQL, BCL2L1,
IGF2BP3, KCNMB1, ARHGEF25, HRH2, PCDH9, GFER, ROCK1
